Organism: Drosophila melanogaster
Source: FlyBase phenotype annotations (phenotypic class, or the anatomical structure affected)

Genes whose perturbation gives this phenotype (26):
- 3F43 (3F43): 3F43<unspecified> (ectopic, somatic clone) PMID:12702686
- bi (bifid): bi<ΔP2-P3w> (ectopic) PMID:18171611; bi<1> (ectopic) PMID:18171611
- bs (blistered): bs<03267> (ectopic) PMID:9550715
- clm (clumpy marginals): clm<1>
- dally (division abnormally delayed): dally<gem> PMID:24133213
- dsh (dishevelled): dsh<75> (ectopic, somatic clone) PMID:12217317
- fu (fused): fu<1> (somatic clone) PMID:9858670
- gbb (glass bottom boat): gbb<4> PMID:9636086; gbb<1> PMID:9636086
- gcm (glial cells missing): gcm<hs.PB> (ectopic, heat sensitive) PMID:11901125
- hry (hairy): hry<1> (ectopic) PMID:8923297
- Hsepi (Heparan sulfate C5-epimerase): Hsepi<d12> PMID:24133213
- kuz (kuzbanian): kuz<k01405> (somatic clone) PMID:9428413
- Myb (Myb oncogene-like): Myb<1> PMID:8943042
- N (Notch): N<264-40> PMID:2209462; N<Ax-9> (temperature conditional) PMID:11430479; N<55e11> (ectopic) PMID:8923297
- Notum (notum): Notum<I6> (cell non-autonomous, somatic clone, increased number) PMID:12000788
- osa (osa): osa<308> (cell autonomous, ectopic, somatic clone) PMID:19306864
- pb (proboscipedia): pb<hs.PB> PMID:9654028
- pyd (polychaetoid): pyd<tam> PMID:8698238
- RasGAP1 (Ras GTPase activating protein 1): RasGAP1<mip-w+> PMID:1610563
- sc (scute): sc<10-1> PMID:24190881
- sd (scalloped): sd<ETX4> PMID:8126597
- sgg (shaggy): sgg<M11> (ectopic, somatic clone) PMID:21868604
- tx (taxi): tx<1> PMID:21215259
- Ubx (Ultrabithorax): Ubx<hs.PG> (somatic clone, heat sensitive) PMID:10654604
- vg (vestigial): vg<s2> (ectopic)
- y (yellow): y<vs4> PMID:9738883; y<mws1> PMID:9738883; y<vs2> PMID:9738883; 16 more

Further genes annotated to more specific terms (95):
lqf sotv Fkbp14 Delta Wnk meru Irk2 cype sfl Psn Orct2 slmb dpp PDZ-GEF saw gig peg Wnt6 Bx fy dgo Pkn Axn arr jing
ara Orc4 Ssdp Poxn Dll grh klu jumu D lilli capt ppan hh nub Bre1 mir-9a hth l(2)gl Dr Pten dve jagn Nct r fz2
ac sgl ab borr Vno cp pygo Sulf1 ct Su(fu) br Vha44 ph-d lgs neur TBPH pan ultA sona ppo Vha100-4 Dcr-1 ci spen en
wg Galphao wls Cul3 ttv Tsc1 fz frc ash2 H gammaTub23C ptc Arf6 Gp150 tt dlp boca ken kn sina

Phenotype: wing sensillum
Any sensillum (FBbt:00007152) that is part of some wing (FBbt:00004729).
Identifier: FBbt:00004323
Parent terms: is a adult mesothoracic sensillum; part of wing
Child terms with annotated genes: wing margin bristle (95); wing campaniform sensillum (18)
